ER To Golgi Anterograde Transport R-HSA-199977
Homo sapiens, Enrichr library Reactome 2022

Set type: genes taking part in a curated pathway
Resource: https://reactome.org/download-data

Genes (133):
- ACTR10 (actin related protein 10)
- ACTR1A (actin related protein 1A)
- ANK1 (ankyrin 1)
- ANK2 (ankyrin 2)
- ANK3 (ankyrin 3)
- ANKRD28 (ankyrin repeat domain 28)
- ARCN1 (archain 1 coat protein complex I subunit delta)
- AREG (amphiregulin)
- ARF3 (ARF GTPase 3)
- ARF4 (ARF GTPase 4)
- ARF5 (ARF GTPase 5)
- ARFGAP1 (ARF GTPase activating protein 1)
- ARFGAP2 (ARF GTPase activating protein 2)
- ARFGAP3 (ARF GTPase activating protein 3)
- BET1 (Bet1 golgi vesicular membrane trafficking protein)
- BET1L (Bet1 golgi vesicular membrane trafficking protein like)
- CAPZA1 (capping actin protein of muscle Z-line subunit alpha 1)
- CAPZA2 (capping actin protein of muscle Z-line subunit alpha 2)
- CAPZA3 (capping actin protein of muscle Z-line subunit alpha 3)
- CAPZB (capping actin protein of muscle Z-line subunit beta)
- CD55 (CD55 molecule (Cromer blood group))
- CD59 (CD59 molecule (CD59 blood group))
- CFAP73 (cilia and flagella associated protein 73)
- CNIH1 (cornichon family member 1)
- CNIH2 (cornichon family AMPA receptor auxiliary protein 2)
- CNIH3 (cornichon family AMPA receptor auxiliary protein 3)
- COG1 (component of oligomeric golgi complex 1)
- COG2 (component of oligomeric golgi complex 2)
- COG3 (component of oligomeric golgi complex 3)
- COG4 (component of oligomeric golgi complex 4)
- COG5 (component of oligomeric golgi complex 5)
- COG6 (component of oligomeric golgi complex 6)
- COG7 (component of oligomeric golgi complex 7)
- COG8 (component of oligomeric golgi complex 8)
- COL7A1 (collagen type VII alpha 1 chain)
- COPA (coat protein complex I subunit alpha)
- COPB1 (coat protein complex I subunit beta 1)
- COPB2 (coat protein complex I subunit beta 2)
- COPE (coat protein complex I subunit epsilon)
- COPG1 (coat protein complex I subunit gamma 1)
- COPG2 (coat protein complex I subunit gamma 2)
- COPZ1 (coat protein complex I subunit zeta 1)
- COPZ2 (coat protein complex I subunit zeta 2)
- CSNK1D (casein kinase 1 delta)
- CTSC (cathepsin C)
- CTSZ (cathepsin Z)
- DCTN1 (dynactin subunit 1)
- DCTN2 (dynactin subunit 2)
- DCTN3 (dynactin subunit 3)
- DCTN4 (dynactin subunit 4)
- DCTN5 (dynactin subunit 5)
- DCTN6 (dynactin subunit 6)
- DYNC1H1 (dynein cytoplasmic 1 heavy chain 1)
- DYNC1I1 (dynein cytoplasmic 1 intermediate chain 1)
- DYNC1I2 (dynein cytoplasmic 1 intermediate chain 2)
- DYNC1LI1 (dynein cytoplasmic 1 light intermediate chain 1)
- DYNC1LI2 (dynein cytoplasmic 1 light intermediate chain 2)
- DYNLL1 (dynein light chain LC8-type 1)
- DYNLL2 (dynein light chain LC8-type 2)
- F5 (coagulation factor V)
- F8 (coagulation factor VIII)
- FOLR2 (folate receptor beta)
- GOLGA2 (golgin A2)
- GOLGB1 (golgin B1)
- GORASP1 (golgi reassembly stacking protein 1)
- GOSR1 (golgi SNAP receptor complex member 1)
- GOSR2 (golgi SNAP receptor complex member 2)
- GRIA1 (glutamate ionotropic receptor AMPA type subunit 1)
- INS (insulin)
- KDELR1 (KDEL endoplasmic reticulum protein retention receptor 1)
- KDELR2 (KDEL endoplasmic reticulum protein retention receptor 2)
- KDELR3 (KDEL endoplasmic reticulum protein retention receptor 3)
- LMAN1 (lectin, mannose binding 1)
- LMAN1L (lectin, mannose binding 1 like)
- LMAN2 (lectin, mannose binding 2)
- LMAN2L (lectin, mannose binding 2 like)
- MCFD2 (multiple coagulation factor deficiency 2, ER cargo receptor complex subunit)
- MIA3 (MIA SH3 domain ER export factor 3)
- NAPG (NSF attachment protein gamma)
- NAPSA (napsin A aspartic peptidase)
- NSF (N-ethylmaleimide sensitive factor, vesicle fusing ATPase)
- PPP6C (protein phosphatase 6 catalytic subunit)
- PPP6R1 (protein phosphatase 6 regulatory subunit 1)
- PPP6R3 (protein phosphatase 6 regulatory subunit 3)
- PREB (prolactin regulatory element binding)
- PTGES2 (prostaglandin E synthase 2)
- RAB1A (RAB1A, member RAS oncogene family)
- RAB1B (RAB1B, member RAS oncogene family)
- SAR1B (secretion associated Ras related GTPase 1B)
- SCFD1 (sec1 family domain containing 1)
- SEC13 (SEC13 homolog, nuclear pore and COPII component)
- SEC16A (SEC16 homolog A, endoplasmic reticulum export factor)
- SEC16B (SEC16 homolog B, endoplasmic reticulum export factor)
- SEC22A (SEC22 homolog A, vesicle trafficking protein)
- SEC22B (SEC22 homolog B, vesicle trafficking protein)
- SEC22C (SEC22 homolog C, vesicle trafficking protein)
- SEC23A (SEC23 homolog A, COPII component)
- SEC23IP (SEC23 interacting protein)
- SEC24A (SEC24 homolog A, COPII component)
- SEC24B (SEC24 homolog B, COPII component)
- SEC24C (SEC24 homolog C, COPII component)
- SEC24D (SEC24 homolog D, COPII component)
- SEC31A (SEC31 homolog A, COPII component)
- SERPINA1 (serpin family A member 1)
- SPTA1 (spectrin alpha, erythrocytic 1)
- SPTAN1 (spectrin alpha, non-erythrocytic 1)
- SPTB (spectrin beta, erythrocytic)
- SPTBN1 (spectrin beta, non-erythrocytic 1)
- SPTBN2 (spectrin beta, non-erythrocytic 2)
- SPTBN4 (spectrin beta, non-erythrocytic 4)
- SPTBN5 (spectrin beta, non-erythrocytic 5)
- STX17 (syntaxin 17)
- STX5 (syntaxin 5)
- TBC1D20 (TBC1 domain family member 20)
- TFG (trafficking from ER to golgi regulator)
- TGFA (transforming growth factor alpha)
- TMED2 (transmembrane p24 trafficking protein 2)
- TMED3 (transmembrane p24 trafficking protein 3)
- TMED7 (transmembrane p24 trafficking protein 7)
- TMED9 (transmembrane p24 trafficking protein 9)
- TMEM115 (transmembrane protein 115)
- TRAPPC1 (trafficking protein particle complex subunit 1)
- TRAPPC10 (trafficking protein particle complex subunit 10)
- TRAPPC2 (trafficking protein particle complex subunit 2)
- TRAPPC2L (trafficking protein particle complex subunit 2L)
- TRAPPC3 (trafficking protein particle complex subunit 3)
- TRAPPC4 (trafficking protein particle complex subunit 4)
- TRAPPC5 (trafficking protein particle complex subunit 5)
- TRAPPC6A (trafficking protein particle complex subunit 6A)
- TRAPPC6B (trafficking protein particle complex subunit 6B)
- TRAPPC9 (trafficking protein particle complex subunit 9)
- USO1 (USO1 vesicle transport factor)
- YKT6 (YKT6 vesicular SNARE protein)
